Gene set: damaged DNA binding (GO:0003684)
Species: Caenorhabditis elegans
Database: WormEnrichr library GO Molecular Function 2018
Set type: genes annotated to a Gene Ontology molecular function

Genes (20):
xpd-1, rps-3, mrt-2, ercc-1, xpc-1, mrt-1, xpf-1, scc-1, xpa-1, rec-8, msh-2, rpa-1, agt-1, rpa-2, pot-2, com-1, msh-6, ddb-1, him-14, msh-5
